long fingers
Homo sapiens, Harmonizome dataset HPO Gene-Disease Associations

The middle finger is more than 2 SD above the mean for newborns 27 to 41 weeks EGA or above the 97th centile for children from birth to 16 years of age AND the five digits retain their normal length proportions relative to each other (i.e., it is not the case that the middle finger is the only lengthened digit), or, Fingers that appear disproportionately long compared to the palm of the hand. (Human Phenotype Ontology, HP_0100807)

Link: http://compbio.charite.de/hpoweb/showterm?id=HP:0100807
Set type: phenotype
Association: gene-phenotype associations by mapping disease genes to disease phenotypes
Measurement: association by data aggregation

Genes (99):
ABCC9, ACSL4, ACTG2, ALG3, AMER1, AMMECR1, ARX, ASXL1, ATRX, B4GALT7, BCR, BMP1, BMP15, CBS, CDKL5, CHRNG, CHST14, CNTN1, COL11A1, COL2A1, CPT2, CRKL, CRLF1, CTSC, CYP26B1,
DLX5, DSE, ECE1, EFEMP2, FAM111A, FBLN5, FBN1, FBN2, FGFR2, FIG4, FLNA, FLNB, FSHR, GATA2, GJB3, GJB4, HDAC8, HSD17B10, HUWE1, INPPL1, IRX5, KANSL1, KCNE5, KDM5C, KIF1A,
KIF7, KIFBP, KMT2A, LETM1, MAPK1, MED12, MPST, MTM1, NELFA, NPR2, NR2F1, NR5A1, NSD2, OFD1, PAX1, PEPD, PHF6, PIEZO2, PIGV, PLOD1, POR, PSMB8, PSMC3IP, PTCH1, RETREG1,
RPS6KA3, RUNX2, SATB2, SCARF2, SCN9A, SIM1, SKI, SLC12A6, SLC2A10, SLC39A13, SMAD3, SMS, SNIP1, TBX2, TBX4, TCF4, TGFB2, TGFBR1, TGFBR2, UBE3B, UPF3B, VPS13B, WNK1, ZDHHC9
